Disease: dyslexia
Species: Caenorhabditis elegans
Database: Alliance of Genome Resources disease annotations
Description: A reading disorder resulting from a developmental reading disability involving the inability to process graphic symbols resulting in impairment of reading ability.
Identifier: DOID:4428
Synonyms: Developmental Dyslexia; developmental dyslexias; developmental reading disabilities; Developmental Reading Disability; Developmental Reading Disorder; developmental reading disorders
Parent terms: is a reading disorder; is a language disorder
Child terms with annotated genes: Stormorken syndrome (2)
Evidence codes: IEA electronic annotation; IMP mutant phenotype

Associated genes (3):
- zyg-8 (Serine/threonine-protein kinase zyg-8): implicated, IMP PMID:21698230
- fkh-7 (Fork-head domain-containing protein): implicated via orthology, IEA based on FOXP2 (Hsa)
- C06C3.3 (Doublecortin domain-containing protein): implicated via orthology, IEA based on DCDC2 (Hsa)

Further genes annotated to more specific terms (2):
- stim-1 (Stromal interaction molecule 1)
- orai-1 (Protein orai)
